Organism: Candida tropicalis MYA-3404
Source: Gene Ontology annotations
Aspect: biological process
Evidence codes: IEA electronic annotation

Genes annotated directly (1):
- UME6 (Zn(II)2Cys6 transcription factor UME6): acts upstream of or within, IEA

Further genes annotated to more specific terms (180):
RBT5, CAK1, ARG81, ZNC1, MED20, HGC1, MKC1, CTRG_00809, PHR1, GCA2, SFP1, ACE2, ATG1, CTRG_04251, FGR27, TPK2, CAS5, ZCF15, IRE1, NUP85, CTRG_04290, CTRG_02229, IPT1, DHH1, ROB1,
VMA11, CTRG_04858, PMT2, CTRG_06157, SUV3, PDE2, CTRG_05298, CTRG_03167, WAR1, CTRG_02182, IFU5, CTRG_01910, FLO8, HAP31, SWE1, RBF1, MED3, TYE7, QDR1, SOH1, CTRG_04948, MDS3, ECE1, PMT6, QDR2,
YVC1, PGA26, ZCF8, UGA33, ADH1, MRR2, BGL2, FAS2, CRZ2, NOT4, YAK1, ZCF39, KEM1, CTRG_02134, GAL7, SUR7, XOG1, CTRG_04985, CSR1, RAS1, NOT3, SRB9, VPS1, CTRG_02074, SUN41,
CTA26, CTRG_06117, QCR7, CTRG_04509, CLN3, MP65, CZF1, PEP12, CTRG_03808, CUP5, TAF14, PDX1, CTRG_03003, QDR3, BRE1, TRY3, BRG1, KIC1, WH11, CLA4, PPH21, CHK1, CUP2, ATG9, TEC1,
CTRG_01728, RAD6, CAS4, SUC1, CTRG_00478, CYR1, IFD6, CTRG_05301, RHR2, CTRG_05122, CTRG_04318, CTRG_03949, ADH5, MNT1, MSS11, HAP2, AHR1, DSE1, MFG1, SSU81, MET4, HSP104, DAL81, CTRG_05694, CTRG_04906,
NDT80, CTRG_02372, WOR1, TRY4, CEK1, TRY5, CTRG_00903, CBK1, PGA7, MOB2, CAT2, PMT4, BEM2, ZCF31, CKB2, MNT2, SMI1, TRY6, UPC2, GCN2, CCN1, CTRG_06062, RAP1, CKB1, CTRG_03786,
RIX7, ERG6, CTRG_04534, VMA4, GUP1, CTRG_05610, HAP5, ADA2, BCR1, CTRG_05164, PIKA, CTRG_00099, MEC1, CPH1, CTRG_02492, SNF5, CTRG_01856, STE2, CTRG_00944, FCR3, NDH51, LEU3, ALS6, WOR3, GCN4,
PMT1, ERG251, GIN4, SNF1, PGA1

GO term: aggregation of unicellular organisms
The clustering together of unicellular organisms in suspension form aggregates.
Identifier: GO:0098630
Synonyms: aggregation of single cell organisms
Parent terms: is a cell aggregation
Child terms with annotated genes: biofilm formation (181)
